Organism: Homo sapiens
Source: DISEASES (Jensen lab), knowledge channel; confidence from 1 to 5

Genes annotated directly (35):
- KRT5 (keratin 5): confidence 2, AmyCo | confidence 3, AmyCo | confidence 4, AmyCo; UniProtKB-KW | confidence 5, MedlinePlus
- DYSF (dysferlin): confidence 3, AmyCo | confidence 5, MedlinePlus | confidence 4, UniProtKB-KW
- CST3 (cystatin C): confidence 3, AmyCo | confidence 4, AmyCo; UniProtKB-KW | confidence 5, MedlinePlus
- SAA2 (serum amyloid A2): confidence 3, AmyCo | confidence 4, AmyCo; UniProtKB-KW
- HBB (hemoglobin subunit beta): confidence 4, AmyCo; UniProtKB-KW | confidence 5, MedlinePlus
- MAPT (microtubule associated protein tau): confidence 4, AmyCo; UniProtKB-KW | confidence 5, MedlinePlus
- KRT1 (keratin 1): confidence 2, AmyCo | confidence 3, AmyCo | confidence 4, AmyCo; UniProtKB-KW | confidence 5, MedlinePlus
- GSN (gelsolin): confidence 4, AmyCo; UniProtKB-KW | confidence 5, MedlinePlus
- ITM2B (integral membrane protein 2B): confidence 4, AmyCo; UniProtKB-KW | confidence 5, MedlinePlus
- CTSD (cathepsin D): confidence 4, AmyCo; UniProtKB-KW | confidence 5, MedlinePlus
- C1QC (complement C1q C chain): confidence 3, AmyCo | confidence 4, AmyCo
- SOD1 (superoxide dismutase 1): confidence 4, AmyCo; UniProtKB-KW | confidence 5, MedlinePlus
- APOA1 (apolipoprotein A1): confidence 4, AmyCo; UniProtKB-KW | confidence 5, MedlinePlus
- AGRN (agrin): confidence 4, AmyCo; UniProtKB-KW | confidence 5, MedlinePlus
- KRT14 (keratin 14): confidence 2, AmyCo | confidence 3, AmyCo | confidence 4, AmyCo; UniProtKB-KW | confidence 5, MedlinePlus
- NPPA (natriuretic peptide A): confidence 4, AmyCo; UniProtKB-KW | confidence 5, MedlinePlus
- HTT (huntingtin): confidence 4, AmyCo; UniProtKB-KW | confidence 5, MedlinePlus
- ACTG1 (actin gamma 1): confidence 2, AmyCo | confidence 4, AmyCo; UniProtKB-KW | confidence 5, MedlinePlus
- APP (amyloid beta precursor protein): confidence 3, AmyCo | confidence 4, AmyCo; UniProtKB-KW | confidence 5, MedlinePlus
- DIABLO (diablo IAP-binding mitochondrial protein): confidence 4, UniProtKB-KW | confidence 5, MedlinePlus
- PRNP (prion protein (Kanno blood group)): confidence 4, AmyCo; UniProtKB-KW | confidence 5, MedlinePlus
- C9 (complement C9): confidence 4, AmyCo; UniProtKB-KW | confidence 5, MedlinePlus
- LGALS7 (galectin 7): confidence 2, AmyCo | confidence 4, AmyCo
- APOE (apolipoprotein E): confidence 3, AmyCo | confidence 4, AmyCo; UniProtKB-KW | confidence 5, MedlinePlus
- ACTA2 (actin alpha 2, smooth muscle): confidence 4, AmyCo; UniProtKB-KW | confidence 5, MedlinePlus
- TGFBI (transforming growth factor beta induced): confidence 4, AmyCo; UniProtKB-KW | confidence 5, MedlinePlus
- C1QA (complement C1q A chain): confidence 3, AmyCo | confidence 4, AmyCo
- INS (insulin): confidence 4, AmyCo; UniProtKB-KW | confidence 5, MedlinePlus
- SAA1 (serum amyloid A1): confidence 3, AmyCo | confidence 4, AmyCo; UniProtKB-KW
- ACTB (actin beta): confidence 2, AmyCo | confidence 4, AmyCo; UniProtKB-KW
- FGA (fibrinogen alpha chain): confidence 4, AmyCo; UniProtKB-KW | confidence 5, MedlinePlus
- SNCA (synuclein alpha): confidence 4, AmyCo; UniProtKB-KW | confidence 5, MedlinePlus
- TTR (transthyretin): confidence 3, AmyCo | confidence 4, AmyCo; UniProtKB-KW | confidence 5, MedlinePlus
- C1QB (complement C1q B chain): confidence 3, AmyCo | confidence 4, AmyCo
- C3 (complement C3): confidence 4, AmyCo; UniProtKB-KW | confidence 5, MedlinePlus

Genes annotated directly: confidence 4, UniProtKB-KW (1234):
AAGAB AARS2 ABCA7 ABCC1 ABHD16A ACBD5 ACBD6 ACD ACER3 ACO2 ACSL4 ACTL6B ADAM10 ADAM22 ADAM33 ADCY3 ADGRV1 ADIPOQ ADPRS ADRA2B ADRB3 ADSL AFDN AFF1 AFF4
AFG2A AFG2B AGAP2 AGBL5 AGK AGO1 AGPAT2 AGPS AGR2 AGRP AGTPBP1 AHR AIMP2 AK1 AK2 AKIP1 AKT2 ALDOA ALG1 ALG11 ALG14 ALG2 ALG6 ALG8 ALG9
ALG9-2 ALMS1 ALPK3 ALX4 AMBRA1 AMFR AMH AMHR2 AMMECR1 ANGPTL8 ANKLE2 ANO10 ANO3 ANXA11 AP1S1 AP2M1 AP3B2 AP4B1 AP4E1 AP4M1 AP4S1 AP5Z1 APLP1 APOBR AQP5
ARFGEF1 ARHGAP26 ARHGEF12 ARHGEF18 ARHGEF18-2 ARHGEF5 ARHGEF9 ARL2 ARL6 ARL6IP1 ARSG ARSK ARV1 ASB10 ASCC1 ASPSCR1 ATG5 ATG7 ATIC ATL3 ATOH1 ATP11C ATP2B2 ATP2B3 ATP5MC3
ATP6V0A1 ATP6V0C ATXN10 ATXN7 ATXN7-2 AURKA AXIN1 B3GLCT B4GALNT1 B4GALT1 BANP BAX BBIP1 BBS1 BBS10 BBS12 BBS2 BBS4 BBS5 BBS7 BBS9 BCAP31 BCAR1 BCAS3 BCAS4
BCKDK BCL10 BCL11B BCL2 BCL3 BCL6 BCL9 BEAN1 BET1 BFSP1 BFSP2 BMI1 BMP15 BNC1 BORCS8 BPGM BRCC3 BRD7 BRMS1 BTG1 BUB1 BUB1B C10orf90 C14orf39 C1GALT1C1
CACNA1B CACNA1D CACNA1E CACNA1G CACNA2D2 CAD CADM3 CAMLG CAP2 CAPN1 CAPN10 CAPN15 CAPRIN1 CARS1 CARTPT CAVIN1 CAVIN3 CBL CCAR2 CCDC134 CCDC28B CCDC6 CCDC88A CCDC88C CCN4
CCNF CCNL1 CCT5 CD151 CD164 CD38 CD3D CD46 CD59 CD96 CDC14A CDH2 CDHR3 CDK19 CDK5 CDKN1B CDON CDT1 CEACAM5 CEACAM6 CELA2A CELF2 CENPE CEP135 CEP19
CEP250 CEP78 CERS1 CFAP276 CFAP418 CHCHD2 CHD5 CHI3L1 CHKA CHMP4B CHP1 CILK1 CISD2 CIT CITED2 CIZ1 CLCC1 CLCN3 CLCN6 CLDN11 CLDN9 CLPS CLRN2 CMC4 CNNM2
CNOT1 CNP CNPY3 CNR1 CNTN2 COASY COG1 COG2 COG3 COG4 COG6 COG7 COG8 COL13A1 COL18A1 COPB1 COPB2 CORIN CPA6 CPE CPSF3 CPT1C CRAT CRB2 CREB3L2
CRELD1 CRK CRYAB CRYBA1 CRYBA2 CRYBB1 CRYBB2 CRYBB3 CRYGB CRYGC CRYGD CRYGS CSNK2A3 CSNK2B CTCF CTDP1 CTSC CTSF CTU2 CUL3 CUX2 CWF19L1 CYBC1 CYFIP2 CYP1B1
CYP26B1 CYP2U1 DAB1 DAB2 DAB2IP DAGLA DALRD3 DAO DBN1 DCAF17 DCAF8 DCLRE1B DCUN1D1 DCX DDHD1 DDHD2 DDIT3 DDOST DDX6 DEAF1 DEGS1 DEK DENND1B DENND5A DGKE
DHDDS DHRSX DHX16 DHX38 DIAPH2 DIAPH3 DLL1 DMXL2 DNAJC13 DNAJC27 DNAJC3 DNAJC30 DNAJC6 DNMBP DOCK4 DOCK7 DPAGT1 DPM1 DPM2 DPM3 DPP10 DPP6 DRD5 DSG1 DST
DTYMK DUT DYRK1B EBP ECE1 ECT2 EDEM3 EEF1A2 EEF2 EEFSEC EFEMP1 EFNB1 EIF2AK2 EIF2AK3 EIF2S3 EIF4G1 ELF4 ELL ELOVL5 ELP3 EMC1 EMILIN1 EML1 ENO3 ENOSF1
ENPP2 ENTPD1 ENTPD5 EPB41 EPG5 EPHA10 EPHA2 EPO EPRS1 EPS15 EPS8L2 ERF ERLIN1 ERLIN2 ESRP1 ETS1 ETS2 ETV6 EVI2A EVI2B EXOC2 EXOC7 EXOC8 EXOSC1 EXOSC2
EXOSC8 EXOSC9 EXPH5 FAM3C FAR1 FARSB FAT2 FBP2 FBXO28 FBXO7 FCSK FDXR FER FES FGF12 FGF13 FGF3 FGF4 FGF5 FGF6 FGGY FGR FHOD3 FICD FIGLA
FITM2 FLVCR1 FNIP1 FOS FOXE1 FOXL2 FOXO3 FOXO4 FRAT1 FRRS1L FSTL3 FTH1 FUT8 FYCO1 FYN FYRD1 FZD5 FZR1 GAB1 GABBR2 GABRA2 GABRA3 GABRB2 GAD1 GAL
GALNS GALNT2 GAN GAS2 GAS7 GATA6 GATAD1 GBA2 GBF1 GCGR GCLC GCNT2 GCSH GDAP2 GDF9 GET3 GET4 GFER GFI1B GGPS1 GIGYF2 GIPC1 GJA3 GLI1 GLIS3
GLS GLUL GMPS GNAI1 GNAL GNAO1 GNAT1 GNB3 GNPAT GNRH1 GNRHR GON7 GOSR2 GOT2 GPATCH3 GPI GPNMB GPR156 GPS2 GRAP GRIA2 GRID2 GRIK2 GRIN1 GRIN2A
GRIN2D GRK1 GRM1 GRM7 GSK3A GSK3B GSR GSX2 GUF1 GYG1 GYS1 GYS2 H0YJ60_HUMAN HACE1 HCK HCN2 HDAC4 HEATR3 HFM1 HIC1 HID1 HIF3A HIKESHI HIP1 HKDC1
HLF HMGCR HNRNPU HOPX HOXA9 HPCA HPDL HRG HSD17B10 HSF2BP HSF4 HSPD1 HTRA2 HYAL1 HYCC1 IBA57 IDH3A IER3IP1 IFIH1 IFT27 IFT54 IFT74 IKBKB IL11RA IMPG1
ING1 ING4 INPP5K INPPL1 IPO8 IRAK3 IREB2 IRF2BPL IRS4 ITGA3 ITGA7 ITPR1 JAG2 JAK3 JAZF1 JUN KANK2 KASH5 KAT6A KCNA2 KCNA4 KCNC1 KCNC2 KCNC3 KCND2
KCNH1 KCNH5 KCNJ10 KCNK4 KCNMA1 KCNN2 KCNN4 KCNT2 KCTD11 KCTD17 KCTD21 KCTD6 KCTD7 KDELR2 KDSR KIAA1549 KIDINS220 KIF12 KIF14 KIF1C KIF20A KIF20B KIF3B KIFBP KLC2
KLHL24 KPNA3 KRT16 KRT6A KRT6B KRT6C KRT9 LAGE3 LAMA4 LAS1L LCK LDHA LEMD2 LEP LEPR LETMD1 LGR6 LHB LIM2 LIMD1 LIMS2 LIN9 LIPE LMNB2 LMO2
LMX1A LNPK LOC102724652 LONP1 LORICRIN LOXL1 LPA LPIN2 LRP12 LRP4 LSS LTBP2 LTBP3 LYL1 LYN LZTFL1 MAFA MAG MAGED2 MAGEL2 MAGT1 MAK MAL MANF MAP2K2
MAPK8IP1 MAPKBP1 MARCHF6 MARS2 MAS1 MAST3 MATR3-2 MBP MC4R MCC MCF2 MCF2L2 MCM2 MCM8 MDH2 MECOM MECR MED11 MED27 MEF2C MEFV MEIOB MESD MFAP5 MFHAS1
MFSD2A MGA MGAT2 MGME1 MIA3 MINAR2 MIP MKKS MLH1 MLLT1 MLLT10 MLLT11 MLLT3 MLLT6 MOS MPDU1 MPI MPZL2 MRAP2 MRPL39 MRTFA MSH2 MSH4 MSH5 MSMO1
MSX2 MT-ATP8 MTCP1 MTHFS MTO1 MTOR MTPAP MTRFR MUC7 MYB MYC MYLK2 MYO1F MYO5B MYO9A MYOC MYOT MYPN NACC1 NALCN NAPB NARS1 NAXD NAXE NBEA
NCAPD2 NCAPD3 NCAPH NCDN NCKIPSD NCOA1 NCOA4 NDNF NDRG2 NECAP1 NEK1 NEK2 NEMF NET1 NEURL1 NEUROD2 NF2 NHLH2 NHLRC2 NIPA1 NKX2-1 NKX3-1 NKX6-2 NLRP3 NOBOX
NOTCH2NLA NOTCH2NLC NPSR1 NPTX1 NR0B2 NR3C1 NR4A2 NR4A3 NRROS NSD3 NSF NSRP1 NT5C2 NTF4 NTRK1 NTRK2 NUDT2 NUP107 NUP133 NUP188 NUP214 NUP37 NUP54 NUS1 NYX
ORMDL3 OSGEP OTUD6B OXR1 P4HB P4HTM PACS2 PAF1 PAK1 PANK4 PARS2 PATZ1 PAX3 PAX5 PAX7 PBX1 PCDH12 PCDH19 PCLO PCM1 PCNA PCSK1 PCYT1A PCYT2 PDCD4
PDCD6IP PDE1C PDGFD PDGFRB PDXK PDYN PDZD7 PERP PGAM2 PGM1 PHB1 PHC1 PHF21A PHF6 PHKA1 PHKA2 PHKB PHKG2 PHLDB1 PI4K2A PI4KA PI4KB PICALM PIEZO1 PIGB
PIGF PIGH PIGK PIGN PIGP PIGQ PIGS PIK3C2A PIM1 PIM2 PIM3 PISD PITRM1 PKHD1L1 PLA2G7 PLAG1 PLAGL1 PLCH1 PLD3 PLEKHG2 PLOD2 PLPBP PLS1 PMP2 PMPCA
PMPCB PNN POF1B POLR1A POLR3K POMC POMP POU2AF1 PPARG PPCS PPFIBP1 PPIP5K2 PPP1R13L PPP1R15B PPP1R3A PPP2R2B PPP2R3C PPP3CA PPP5C PRC1 PRCC PRDM12 PRDM13 PRDM8 PRDX3
PREPL PRF1 PRICKLE2 PRICKLE3 PRKCA PRKCG PRKCI PRKDC PRPF4 PRPF6 PRUNE1 PSKH1 PSMC3 PTF1A PTGDR PTPA PTPN23 PTPRC PTPRN PTPRN2 PTRHD1 PTS PTTG1 PTTG2 PUM1
PYCARD PYCR2 PYROXD1 QDPR RAB10 RAB32 RAB39B RAB3GAP2 RAB8A RALGPS2 RAPGEF2 RARS1 RASSF5 RBM15 RBMX RDH11 RECK REEP2 REEP6 REL REPS1 RETN RFC1 RFT1 RFX6
RHAG RHBDF2 RHOA RHOBTB2 RNF13 RNF170 RNF2 RNF220 ROGDI ROR1 RORA RORB RP1L1 RPIA RPL18 RPL35 RPS15A RRAGC RRAGD RRAS2 RRM1 RRP7A RSAD2 RSPO1 RTN2
RTN4IP1 RUBCN RUFY3 S1PR2 SACK1A SACK1B SACK1D SAMD11 SAMD12 SAMD9L SARS1 SASH1 SASS6 SCAF4 SCAPER SCD5 SCN11A SCN3A SCYL1 SDCCAG8 SEC24D SEC31A SELENOI SEMA6B SERPINB7
SET SETD1A SETD1B SETD2 SGCE SH2B3 SH3GL1 SHMT2 SHQ1 SIK1 SIPA1L3 SIRT2 SIRT4 SIRT6 SKI SLC10A7 SLC12A2 SLC13A5 SLC16A11 SLC16A12 SLC16A13 SLC18A2 SLC18A3 SLC19A1 SLC19A2
SLC1A2 SLC1A4 SLC30A8 SLC31A1 SLC32A1 SLC33A1 SLC35A1 SLC35A3 SLC35B2 SLC35C1 SLC38A3 SLC39A8 SLC41A1 SLC44A1 SLC44A4 SLC45A1 SLC4A2 SLC4A4 SLC51A SLC5A6 SLC5A7 SLC6A1 SLC6A14 SLC6A6 SLC7A14
SLC7A6OS SLC9A1 SLC9A6 SMAD6 SMG8 SNAP25 SNAP29 SNF8 SNIP1 SNUPN SNX10 SNX14 SNX3 SORD SORL1 SPAST SPATA22 SPECC1 SPG21 SPI1 SPNS2 SPTBN2 SPTBN4 SPTLC2 SPTSSA
SRC SRD5A3 SRPX2 SS18 SSR4 SSX1 SSX2 SSX2B ST3GAL3 ST3GAL5 STAG3 STT3A STT3B STUB1 STX11 STX4 STX5 STYK1 SUFU SUZ12 SV2A SYCE1 SYCP2L SYNJ1 SYT14
SYT2 SZT2 TAC3 TACR3 TACSTD2 TAF15 TAL1 TAL2 TANGO2 TBC1D3 TBC1D4 TBCD TBCE TBCE-2 TBL1X TBL1Y TBP TBX21 TBX5 TCF12 TCF3 TCHP TCL1A TCL1B TCP1
TCTA TDP1 TDP2 TDRD7 TFE3 TFG TFPT TGFB2 TGM6 THAP11 THBD THG1L THOC1 THSD4 TIA1 TIAM1 TIMM50 TKFC TLCD3B TLL1 TLR4 TLR7 TLX1 TM2D3 TMCO1
TMEM106B TMEM151A TMEM163 TMEM165 TMEM175 TMEM222 TMEM230 TMEM240 TMEM63A TMEM63C TMPO TMTC4 TMX2 TNFRSF17 TNRC6A TOE1 TOP1 TOP3A TOR1A TOR1AIP1 TP53RK TP63 TP73 TPM3 TPP1
TPR TPRKB TRAK1 TRAPPC10 TRAPPC14 TRAPPC2L TRAPPC6B TREM2 TRIM24 TRIM27 TRIM37 TRIP4 TRMT10A TRPC3 TRPM3 TRPV3 TRRAP TSPOAP1 TTBK2 TUB TUBB4A TUBB4B TUBGCP2 TUBGCP4 TUFT1
TXN2 TXNIP TYMS UBA5 UBAP1 UBQLN4 UBTF UCP1 UCP3 UFM1 UFSP2 UGDH UGP2 UMOD UNC13D UNC45B UNC5C UNC80 UQCRC1 URI1 USH1G USP25 USP4 USP48 USP53
USP6 USP7 VAC14 VAMP1 VARS1 VAV1 VCAN VEZF1 VIM VMA12 VMA22 VPS11 VPS13B VPS13C VPS13D VPS16 VPS33A VPS33B VPS37A VPS41 VPS4A VPS50 VPS53 VWA1 VWA3B
VWA8 WARS2 WASF1 WBP2 WDFY3 WDPCP WDR36 WDR4 WDR45B WDR73 WNT3 WWTR1 XAF1 XBP1 XPNPEP3 XRCC5 XRCC6 YEATS2 YES1 YIPF5 YRDC ZAP70 ZBTB7C ZEB2 ZFP57
ZFYVE19 ZFYVE27 ZMYND11 ZMYND8 ZNF320 ZNF335 ZNF521 ZNF526 ZNHIT3

Genes annotated directly: confidence 5, MedlinePlus (923):
A2ML1, AADAC, AAMP, AANAT, AASS, ABAT, ABCA12, ABCA13, ABCA3, ABCB1, ABCB7, ABCC2, ABCD1, ABCG2, ABCG5, ABCG8, ACAD9, ACADM, ACADS, ACAN, ACAT1, ACSF3, ACTG2, ACVR1, ACVRL1,
ADA2, ADAMTS13, ADAMTSL4, ADGRE2, ADGRG1, ADNP, ADRB2, AGA, AGBL1, AGXT, AHCY, AHI1, AIRE, ALAD, ALAS2, ALDH1A2, ALDH4A1, ALDH5A1, ALDOB, ALOX12B, ALOXE3, ALX1, AMER1, AMN, AMPD1,
AMT, ANGPT1, ANGPTL3, ANKRD11, ANKRD55, APRT, ARG1, ARHGAP6, ARHGEF10, ARID1A, ARID1B, ARL13B, ARMC5, ARNT2, ARR3, ASH1L, ASL, ASPN, ASS1, ASTN2, ASXL3, ATF6, ATG16L1, ATOH7, ATP1B1,
ATP2A1, ATP2C1, ATP6V0A2, ATP6V1E1, ATP7B, ATRX, AUH, AURKC, B9D1, B9D2, BANK1, BAP1, BARD1, BCS1L, BMAL1, BMP7, BMPR1B, BMPR2, BOLA3, BRD4, BTBD9, BTD, BTK, BTNL2, C12orf57,
C2CD3, CA12, CABP4, CACNA1S, CACNA2D4, CALR, CALU, CARD11, CARD14, CARD9, CARF, CASP14, CASP8, CASQ2, CAT, CBLN2, CBS, CBX2, CC2D2A, CCDC141, CCL2, CCM2, CCN6, CCNE1, CD19,
CD247, CD40, CD81, CD82, CDH1, CDK10, CDK4, CDKN1A, CDKN1C, CEP104, CEP120, CEP41, CERKL, CERS3, CFAP410, CFDP1, CFHR2, CFHR4, CFTR, CHD8, CHM, CHN1, CHST3, CILP, CLCN5,
CLOCK, CNBP, CNTN4, COA3, COA5, COA6, COA8, COL10A1, COL4A1, COL8A1, COL8A2, COL9A1, COL9A2, COL9A3, COMP, COMT, COQ6, COQ8B, COQ9, COX14, COX20, COX5A, COX6B1, COX7B, COX8A,
CP, CPLANE1, CPS1, CPT1A, CPT1B, CPT2, CREBBP, CRH, CRIPTO, CRP, CRY2, CSF3R, CSPP1, CTC1, CTNNA1, CTNNB1, CTNND2, CTNS, CTSA, CUBN, CXCR4, CYC1, CYP11B2, CYP27B1, CYP2A6,
CYP2C9, CYP4F2, CYP4F22, CYP4V2, D2HGDH, DBH, DCLRE1C, DCN, DCT, DCTN2, DCXR, DDB2, DDC, DDR2, DENND1A, DGCR2, DGCR8, DHCR7, DHH, DHX37, DISP1, DLAT, DLD, DLEC1, DMP1,
DMRT1, DNASE1, DNASE1L3, DNMT3A, DOCK9, DOT1L, DPP9, DPY19L2, DPYD, DPYS, DRD2, DROSHA, DRP2, DSCAM, DSPP, DUX4, DYNC2H1, DYNC2I1, DYNC2I2, DYRK1A, EARS2, ECM1, EDA, EDAR, EDARADD,
EFEMP2, EGF, EHBP1, EIF2AK4, EIF4E, ELANE, ELF3, ELMOD2, ELN, ENG, EP300, ERAP1, ERAP2, ERBB2, ERBB3, ETHE1, ETV4, EVC, EVC2, EYA1, EZH2, F10, F11, F12, F13A1,
F13B, F7, FAAP100, FAH, FAM13A, FAS, FASTKD2, FAT1, FBN2, FBXL4, FCRL4, FECH, FERMT1, FEV, FGB, FGD1, FGF23, FGFR4, FGG, FH, FILIP1L, FIP1L1, FLCN, FLG, FLNA,
FLNB, FLT4, FMO3, FNBP4, FNDC3B, FOXA2, FOXC1, FOXG1, FOXH1, FOXN1, FOXRED1, FRAS1, FREM2, FRMD7, FSCN2, FSHR, FTCD, FTHL17, FUCA1, FXN, FZD4, FZD6, G6PC3, GABRA4, GABRR1,
GABRR3, GALE, GALNT3, GAMT, GATM, GCKR, GDF5, GFI1, GFM1, GFM2, GGCX, GH1, GHRHR, GIPC3, GLA, GLDC, GLI3, GLUD1, GNA11, GNAT2, GNE, GNMT, GP6, GPHN, GPR143,
GPSM2, GRHPR, GRIP1, GSTM1, H19, HADH, HADHA, HADHB, HAL, HAMP, HAX1, HEPACAM, HERC2, HESX1, HFE, HGD, HIBCH, HJV, HLA-A, HLA-B, HLA-C, HLA-DMB, HLA-DPB1, HLA-DQA1, HLA-DQA2,
HLA-DQB1, HLA-DQB2, HLA-DRA, HLA-DRB1, HLA-DRB5, HLA-G, HLCS, HMBS, HOGA1, HOXB13, HPD, HPSE2, HS3ST6, hsa-miR-96-5p, HSD17B4, HSPA1B, HTR2A, ICOS, IDH1, IDH2, IFNG, IFT80, IGF1R, IGF2, IGF2BP2,
IGSF9B, IKZF1, IKZF4, IL10, IL10RA, IL10RB, IL12B, IL13, IL16, IL17A, IL1A, IL1B, IL1R1, IL1R2, IL1RN, IL21, IL23R, IL27, IL2RB, IL4, IL6R, IRAG1, IRF4, IRGM, ITGA2B,
ITGB3, ITPKC, IVD, JAGN1, JPH1, JRK, KANK4, KAT6B, KATNAL2, KATNIP, KCNA1, KCNJ8, KCNK3, KCNK5, KCNQ1OT1, KCNQ5, KDM5A, KDM5B, KDM6A, KEAP1, KIAA0586, KIF11, KIF21A, KL, KLF14,
KLF6, KLRK1, KMT2C, KNG1, KRIT1, KRR1, KRT10, KRT12, KRT13, KRT3, KRT4, L2HGDH, LACC1, LAMB2, LAMC1, LBR, LCAT, LCT, LDLR, LHCGR, LHX3, LIAS, LIG4, LIPA, LIPC,
LIPN, LIPT1, LMOD1, LMX1B, LRBA, LRMDA, LRP2, LRPAP1, LSP1, LTA, LTBP4, LYRM7, LZTR1, MAD1L1, MAN2B1, MANBA, MAOA, MAP2, MAP2K5, MAP3K1, MAT1A, MATN3, MBOAT7, MC1R, MC2R,
MCCC1, MCCC2, MCEE, MCM4, MCM6, MECP2, MED12, MEF2D, MEIS1, MEN1, MEOX1, MICA, MICAL1, MIF, MIR137, MIR184, MKRN3, MLC1, MMAA, MMAB, MMADHC, MMP2, MMP9, MMUT, MOCOS,
MOCS1, MOCS2, MPL, MPPED2, MRAP, MRE11, MS4A1, MSMB, MSR1, MSX1, MT-CO2, MT-RNR1, MT-TI, MT-TK, MT-TL1, MT-TS1, MT-TS2, MT-TV, MT-TW, MTAP, MTFMT, MTHFR, MTNR1B, MTR, MTRR,
MTTP, MUC2, MUC5B, MUTYH, MX2, MYBPC1, MYD88, MYH3, MYH7B, MYLK3, MYO18B, MYOF, MYT1L, NAGS, NBEAL2, NBN, NCOA3, NCSTN, NDC80, NDP, NDUFA1, NDUFA10, NDUFA11, NDUFA12, NDUFA13,
NDUFA2, NDUFA9, NDUFAF1, NDUFAF2, NDUFAF3, NDUFAF4, NDUFAF6, NDUFB10, NDUFB3, NDUFB9, NDUFS1, NDUFS3, NDUFS4, NDUFS6, NDUFS8, NDUFV2, NEU1, NFKB1, NGLY1, NIPAL4, NIPBL, NLGN1, NLGN3, NLRP1, NNT,
NOD2, NODAL, NOS1AP, NOS3, NOTCH1, NOTCH2, NOTCH3, NOTCH4, NPAS2, NPHS1, NPHS2, NQO1, NR0B1, NRAP, NRG1, NRG3, NRP1, NRXN1, NTN1, NUBPL, NUMA1, OAS1, OAT, OCA2, OPCML,
OPN1LW, OPN1MW, OPN1SW, OPN4, ORAI1, OTC, P2RY11, P4HA2, PABPN1, PAX2, PAX6, PC, PCCA, PCCB, PCDHA13, PCNT, PCSK9, PDCD1, PDCD10, PDE11A, PDE6C, PDE6D, PDE6H, PDHB, PDHX,
PDP1, PDSS1, PDSS2, PEG3, PEPD, PER2, PET100, PET117, PHEX, PHGDH, PHOX2A, PHOX2B, PKD1, PKD2, PKHD1, PLCE1, PLEKHM2, PLXNB1, PNP, PNPLA1, POFUT1, POGZ, POLR1D, POP1, PORCN,
POT1, POU1F1, POU6F2, PPA2, PPM1K, PPOX, PPP2R1B, PQBP1, PRDM5, PRDX5, PRIMPOL, PRODH, PROP1, PSENEN, PTCHD1, PTGER4, PTPN11, PTPN2, PTPN3, PTPRD, PTRH2, PWWP3A, PXDN, PYCR1, RAB5B,
RAC1, RAD21, RAD50, RAD51D, RADIL, RAET1L, RANBP2, RANGRF, RASA2, RB1, RERE, RGS9, RGS9BP, RHOB, RIPK1, RIT1, RLBP1, RMRP, RNASEL, RNASET2, RNF43, RNPC3, ROBO1, ROBO2, RPGRIP1L,
RPL10, RPL31, RPL36, RPS15, RPS27A, RRAS, RS1, RSPO4, RTN4R, RUNX2, SALL1, SAR1B, SCGB3A2, SCNN1B, SCNN1G, SCO1, SDHAF1, SDHB, SDHC, SDHD, SEMA3C, SEMA3D, SEPTIN9, SERAC1, SERPINA6,
SERPINC1, SERPING1, SFRP4, SFTPA1, SFTPA2, SFTPC, SGPL1, SH3BP2, SHANK2, SHANK3, SHOX, SI, SIX2, SIX5, SKOR1, SLC11A1, SLC12A3, SLC16A1, SLC19A3, SLC1A3, SLC22A4, SLC22A5, SLC24A3, SLC24A5, SLC25A15,
SLC25A20, SLC26A1, SLC26A2, SLC2A9, SLC34A2, SLC34A3, SLC39A5, SLC40A1, SLC45A2, SLC46A1, SLC4A11, SLC52A2, SLC52A3, SLC6A19, SLC6A4, SLC6A8, SLC7A7, SLITRK1, SLMAP, SMAD4, SMAD9, SMARCA4, SMARCAL1, SMC3, SNCB,
SOS1, SOS2, SOST, SOX17, SOX3, SOX9, SPINK5, SPP1, SRSF2, SRY, STAT5B, STIM1, STK11, STN1, STX17, SUCLA2, SUCLG1, SYN2, SYNGAP1, TAAR1, TAP1, TAP2, TAPBP, TBC1D32, TBR1,
TBX1, TBX18, TBXT, TCF7L1, TCN2, TCOF1, TCTN1, TCTN2, TCTN3, TECRL, TERC, TFAP2A, TFAP2B, TFR2, TGFB1, TGM1, TGM5, THADA, THPO, TIMMDC1, TIMP3, TLR1, TLR3, TM6SF2, TMEM107,
TMEM126B, TMEM127, TMEM138, TMEM231, TMEM237, TMLHE, TMX3, TNF, TNFAIP3, TNFRSF10A, TNFRSF11B, TNFRSF13B, TNFRSF13C, TNFRSF1B, TNNI2, TNNT3, TOLLIP, TOP3B, TOX3, TPCN2, TPK1, TPM2, TPMT, TRAF1, TRAF3IP2,
TRAPPC2, TRIB1, TRIP11, TRPM6, TSBP1, TSPAN12, TTC19, TTPA, TUBB2B, TUBB3, TXNRD2, TYK2, TYR, TYRP1, UBE2L3, UBE3A, UCP2, UGT1A1, ULBP3, UQCC2, UQCRB, UQCRC2, UQCRQ, UROD, UROS,
USB1, UVSSA, VKORC1, VPS45, VSX1, VWF, WAS, WDR35, WNT4, WRN, XDH, XK, XPC, XRCC3, ZDHHC8, ZEB1, ZFP36L1, ZIC4, ZNF341, ZNF469, ZNF644, ZNF687, ZSWIM6

Genes annotated directly: confidence 5, MedlinePlus | confidence 4, UniProtKB-KW (1159):
VCL, SYNE2, HMGB3, ANG, ABCA2, BAG3, TRIOBP, RPL15, HCN4, COL11A2, IYD, RNF216, GARS1, NHLRC1, IDH3B, NDUFV1, COL4A3, COL4A5, RPS27, CPOX, WT1, PSAP, FANCF, CLN6, CFI,
PAX8, DYNC1H1, DCDC2, FOXE3, NPHP3, ALG12, KCND3, DKC1, NRL, FARS2, TBC1D24, LRTOMT, LAMP2, MARVELD2, PROK2, IL7R, ATM, TSR2, RAF1, TGFBR2, STAG2, CLEC16A, CDK6, TRPM1, PSEN1,
PRKCD, AVPR2, CHRNE, L1CAM, COL11A1, PEX11B, ITGB4, CEP152, PTPRQ, ATP1A3, MYH9, RPL11, EIF2B3, TYMP, HGF, CHST14, SEMA4A, ERCC3, TCAP, EMD, LMNB1, POPDC3, CEL, CHRNA2, POLR3A,
PRPH2, RPS17, F5, RPGR, COQ4, POLG2, MCPH1, SLC24A4, CSTB, CAST, WDR72, PRICKLE1, SETX, NEFH, MAP3K8, CA2, USP45, PMP22, MTMR2, POGLUT1, COL17A1, BCKDHB, CHRNB1, ITPR3, RPS24,
IQCB1, TRPV4, GBE1, MYL4, PANK2, CHMP2B, RXYLT1, PARK7, CREB3L1, RGR, SLC26A5, PRPH, COX15, FKBP10, POLR1C, F2, COL7A1, ETFA, NR1H4, SACS, TPRN, HBA1, RBP4, MPV17, SLC12A1,
WDR62, PJVK, CLCN2, TMC1, POMK, IGSF1, BCKDHA, CETP, SLC3A1, BCOR, ROM1, GCH1, FBN1, DNM2, COL6A2, CDAN1, HNF4A, MYO15A, KCNJ1, GNS, STAT3, PNPLA6, COXFA4, CHCHD10, JPH2,
BRCA1, PLCB1, MT-ND4L, PRCD, ALG3, MERTK, INVS, ALDH18A1, COL4A6, TRMU, SUGCT, NEK8, VAX1, UBE2T, FAM161A, PLEKHG5, MARS1, KLF1, ATP8B1, QARS1, MFN2, C4A, NARS2, ITGA6, RAG2,
VPS35, LOXHD1, AGL, DNAJB6, NSMF, AIPL1, NRTN, SLC39A14, CALM2, ATP6V1A, CLCNKB, MXI1, PEX13, CHD7, NAGLU, SPTLC1, LCA5, TSEN34, RAD51C, SMC1A, GPD1L, CDH23, OTOF, TLR5, MT-ND2,
ATP13A2, KMT2B, SALL4, DNAJC5, ANOS1, APC, AMELX, TSEN54, GPR179, ZFHX3, PLG, NOP56, COL5A1, RAD51, SBF1, KLHL7, RPL26, PEX26, GMPPB, BRAF, TWNK, THAP1, PLEC, MYOZ2, SERPINB6,
ALG13, TRIM2, GUCA1B, SMAD3, SRD5A2, TTC8, RARA, POLH, TERT, RTEL1, RAG1, SLC25A4, ABCB4, REEP1, MYCN, SUMF1, HMX1, B3GALNT2, GRM6, RP2, CX3CR1, MT-CYB, PLN, TK2, CALM3,
ATL1, KISS1, GREB1L, ELP1, TEK, KCNQ4, COX6A1, HK1, ABCA1, HS6ST1, PROKR2, AOPEP, GABRB1, SGCB, SPATA7, HSPB8, TMEM216, INSR, BMP4, MORC2, MYH14, AXL, RFXANK, CNGA1, CSRP3,
TCF7L2, ATP6AP2, SMPX, PAH, LMOD2, KIF5A, NEFL, FANCL, GJB2, CEACAM16, HRAS, ATP7A, MT-ND5, FAM20A, TNNC1, GLIS2, ABCA4, ACOX1, ADAMTS2, TSHB, SCN9A, C9orf72, KIT, OLIG2, SCN8A,
PEX2, B4GALT7, ESPN, POPDC1, ERCC8, CHEK2, AIFM1, ALDH7A1, OTOA, CLN8, B3GALT6, SCN3B, KISS1R, SLC5A5, LRIT3, FANCG, MT-ND1, DBT, NEXN, HBA2, PRRT2, ADA, WHRN, LRRK2, TNNI3K,
PML, RNF213, AIMP1, FANCE, CFH, CLN3, GP9, PYGL, KLK4, RASSF1, HMCN1, ZFYVE26, MCOLN1, VHL, TAF1, AFG3L2, ASIP, ANO5, KCNJ2, MYL3, VCP, KCNQ2, MYO7A, PDK3, FKTN,
NPC1, VPS13A, GNB4, GABRD, SEMA3A, MVK, RAB3GAP1, CACNB4, SLC12A5, CSF1R, LAMC2, IDS, CCR5, STIL, TWIST1, NPRL3, GRHL2, KRT17, FANCA, FUS, PRKRA, PMM2, PDGFB, TET2, FLI1,
SEC23B, PEX5, RP9, BEST1, SHH, CACNA1A, XRCC1, PNKD, OPA3, IRF5, TMEM132E, LRSAM1, TGFB3, NDRG1, FKBP14, G6PD, CYP7B1, IFT172, SLC37A4, ABCB6, PRKG1, GSDME, FLRT3, RAX, FANCC,
TNXB, TRPM7, MSRB3, RP1, NPC2, RPS10, G6PC1, DIAPH1, CRYAA, CACNA1F, PEX12, MFSD8, CASR, FLT3, PBRM1, RDX, GTPBP3, AVP, GABRA5, ADAM9, TNC, GRXCR2, CDKAL1, SCN1B, OPTN,
TIMM8A, CHRNA1, RBP3, MT-ND3, TNFSF11, COL5A2, GJA5, GFAP, RAB28, RELT, ATN1, CLDN14, LAMB3, CAV3, KCNB1, HOMER2, NR5A1, MT-CO3, HGSNAT, AEBP1, NUP155, THRA, EPB42, SLC17A8, CYP19A1,
IDUA, SP7, TOPORS, LHX4, PNPLA3, DUOXA2, TNFSF4, SOX2, TTC21B, GABRA1, BSND, KCNE3, PROS1, AR, OTOGL, TAFAZZIN, WFS1, CACNA2D1, SLC30A10, NAGA, RDH12, TPO, DNAJB2, LRP5, ABCC8,
COL1A2, NOP10, EXT2, SERPINF1, HNRNPDL, SCO2, RPGRIP1, COL4A4, TGFBR1, RET, CTLA4, LMNA, PIK3R5, CLIC5, IL31RA, PFN1, MITF, RPL27, LHFPL5, MT-CO1, LAMA2, ERCC5, AMBN, TBK1, POMGNT2,
SACK1H, KCNE2, TACO1, ABHD5, CHMP1A, PDE6B, KCNJ11, GJB1, SLC6A3, ZNF513, EYS, HINT1, GJC2, EPOR, OSMR, NRAS, RIPOR2, CNGA3, UCHL1, LDLRAP1, P2RX2, NF1, POMGNT1, FTO, NFU1,
COL12A1, TSC2, PTCH1, TECTA, RELN, NGF, GABRB3, PINK1, ERCC2, SLC24A1, IL2, CEP290, SCN4B, EDN3, NDUFS2, FOXP3, RUNX1T1, LOX, RBM20, TNNI3, SLC35A2, KITLG, IKBKG, RD3, IL2RG,
NEUROD1, ROS1, STAT4, DLX3, TTN, TULP1, LPL, OCRL, TRAPPC11, CNGB1, BRIP1, RAPSN, SCARB2, RUNX1, TCIRG1, PNPO, GP1BB, EXT1, KNL1, ACP4, SLC25A1, C2, AKT1, AKAP13, TGIF1,
KCNQ3, CABP2, CACNB2, RHO, PRX, NPHP1, EGR2, TINF2, RPL35A, EIF2B5, KIF1A, FA2H, TH, CALR3, CFHR3, HSD17B3, MYLK, TTLL5, GNPTAB, TAT, ABCC9, POC1B, BSCL2, POR, ALS2,
COCH, C19orf12, PRKAG2, ITGAM, IMPG2, PEX7, IGHMBP2, RPS19, TSPEAR, GCK, YAP1, SMARCB1, GFPT1, SUMO4, P3H1, ASAH1, PROC, GRXCR1, ANK1, CIITA, SLC25A46, XPA, PIGU, ABL1, SPRY4,
CDC73, KCNV2, HARS1, KCNT1, KIF7, BDP1, FOLR1, USH1C, GDAP1, MAF, TARDBP, DHTKD1, PIGT, COL3A1, ETFDH, AMPD2, PEX16, SGSH, TRIM32, GJA8, NSD1, ERCC6, VAPB, DOLK, SMN2,
HPRT1, NDUFAF5, ZIC2, CLCN7, SCN1A, CLP1, DSE, GM2A, COL6A3, PTPN22, C1R, SEPSECS, ECHS1, MMP20, EDNRB, SIX3, SYNE4, RAX2, CR2, HCN1, HTRA1, EIF2B2, GRN, DGUOK, MYZAP,
ABCB11, ASPM, GUCA1A, APTX, LRPPRC, SNRNP200, DCC, GALC, KIF1B, RACGAP1, ARSA, ETFB, CHRNA4, NCF1, PSEN2, DNAJC19, TNFRSF11A, GDF6, ZIC1, FGFR1, CNTNAP2, WASHC5, COL6A1, LMO1, MBTPS2,
MYH7, BRCA2, TSFM, IFITM5, FOXO1, SLC2A1, MAB21L2, CACNA1C, SCN2A, HDAC8, SGCG, GLI2, PKP2, SBF2, INPP5E, IARS2, PGK1, GUSB, SMCHD1, ATP11A, TNFRSF1A, KCNJ5, DEPDC5, ATP1A1, TNPO3,
SLC25A13, DMPK, CTNNA3, OSBPL2, BGN, SPG7, LETM1, MYO6, TSEN2, NKX2-5, SUOX, PLA2G6, YARS1, ANK2, HNRNPA1, TSC1, ARX, PLOD1, CHAT, TRHR, PFKM, KCNE1, DOK7, LDB3, FGD4,
ELAC2, CYBB, DAG1, DUOX2, GATA1, COA7, ZBTB16, MT-ATP6, COL1A1, FANCB, FANCD2, AQP2, ELMOD3, ELOVL4, PIK3CA, PROM1, FHL1, NR2E3, PLEKHM1, MCM3AP, LTK, SIX1, GDF3, CAV1, PRPF3,
CPLX1, XRCC2, TECPR2, ARMS2, ACTN2, CAPN3, DTNA, SEMA7A, NCF2, FANCM, RARB, AMACR, TNNT2, PLP1, FTL, DNA2, GJB4, MYBPC3, ODAPH, VRK1, EIF2B1, KMT2A, CEP164, APPL1, UNC119,
CRTAP, ADCY1, TREX1, CYLD, RPE65, KRT83, FCGR2B, ENPP1, INF2, PHYH, ERCC1, NMNAT1, PITPNM3, FREM1, SLX4, DSC2, CHD2, COG5, NPM1, ABHD12, ZFPM2, NSD2, MIB1, RPS29, FBXO38,
CLPB, CDK5RAP2, ANKS6, POMT2, GRIN2B, PEX14, USH2A, WARS1, OTOG, NAA10, ALK, TMEM67, SOX10, SIX6, KARS1, CDHR1, IFT140, KCNH2, FGFR2, EGFR, TENM3, ACTC1, KCNE5, FLNC, SMARCAD1,
FEZF1, BAG5, KIF23, SCN2B, MAD2L2, CDIN1, PRKN, CACNA1H, DSG2, FGF8, AMTN, ERG, GJB6, MKS1, NHP2, SMN1, TPI1, COLQ, SQSTM1, PARN, PRSS56, FLII, WNK1, LAMA3, CEP83,
FRK, RAB7A, ATXN3, TUBA4A, WDR45, HNF1A, IRF1, BLK, CFHR1, PRPS1, KCNJ13, CYBA, ARAF, CALM1, RECQL4, PPT1, MME, CDKL5, MAP2K1, KMT2D, CLCNKA, CRX, GLB1, KLF11, ERBB4,
PEX3, BCR, COQ7, MFRP, RYR2, APOB, JAG1, KCNA5, PDE6A, NDUFS7, NDUFB11, SPTA1, PRPF31, HSD3B7, CIB2, ITPA, HNF1B, TSHR, ILDR1, NPRL2, SPG11, AKAP9, B4GAT1, PKLR, ZNF408,
BICD2, ATP1A2, ETV1, RPL3L, MYO3A, SLC7A9, SPTB, SGCD, PIGA, SNTA1, GNAS, COL2A1, UBA1, GPR68, RNASEH1, TMIE, CYP27A1, GJA1, OPA1, ATXN1, RRM2B, CNTNAP1, STXBP1, FGF17, CBFB,
CCND1, HSPB1, SYN1, ASXL1, SLC39A13, WDR11, EPAS1, EFHC1, MUSK, COX10, MT-ND4, SIGMAR1, CFHR5, GALT, OSTM1, WDR19, POLG, COQ2, WWOX, KCNQ1, SLC25A22, SPTAN1, GNPTG, CLRN1, SERPINH1,
PDHA1, IRS1, EIF2B4, PEX10, RASGRP1, ACADVL, EWSR1, ESRRB, FMR1, CRYBA4, GDNF, POU3F4, SAG, VSX2, EPS8, SCN4A, RARS2, PEX19, DES, DCTN1, MYH6, PCARE, PTEN, LARGE1, BRAT1,
MAFB, SPR, FGFR3, JAK2, PEX1, CFB, NCF4, MED25, DSTYK, CPAP, GSS, SLC26A4, POU4F3, SMPD1, CHRNB2, RFXAP, SCN5A, MDM2, PDX1, GAA, SP6, RPS26, POMT1, EGLN1, SMOC1,
PYGM, KRAS, PRPF8, SPARC, SLC25A19, PNKP, ARSB, EPM2A, MYH11, CRPPA, CRB1, COQ8A, AARS1, STRA6, RETREG1, TMEM38B, THBS2, UBQLN2, STRC, CDKN2A, SPART, GABRG2, FANCI, OTX2, SLC4A1,
PRDM16, CA4, CNNM4, PHACTR1, TRPM4, MYL2, WRAP53, NFKB2, ATP2A2, EPHB2, F9, TBX20, DSP, C4B, PDE6G, MET, CNGB3, TJP2, STX1B, LGI1, ENAM, HCCS, PAX4, POLR3B, TMEM43,
MATR3, RPS28, PEX6, GP1BA, CRYM, PALB2, ERCC4, FKRP, ASPA, TG, SLURP1, HSPB3, SYNE1, GUCY2D, DUSP6, TP53, DRAM2, IL2RA, PPIB, LITAF, NHS, TMPRSS3, MT-ND6, TCF4, CLN5,
NPHP4, REST, FGF14, HMGA2, TENT5A, PCDH15, CCDC50, SLC2A4, GBA1, WNT10A, SDHA, DNM1, IMPDH1, RIMS1, IL17RD, FSHB, TRNT1, JUP, PITX3, BMP1, EYA4, HEXA, RFWD3, RPS7, SGCA,
GALK1, GJB3, ALDH1A3, RFX5, ATXN2, OFD1, RAB23, CHKB, DNMT1, GATA4, FBLN5, RPL5, ATP6AP1, C1S, LRAT, SURF1, HEXB, EXOSC3, PNPT1, GCDH, SLC12A6, SH3TC2, SERPINI1, MEGF8, WNT1,
MCF2L, PDGFRA, DMD, FIG4, ZNF423, TPM1, CHRND, ITGB6, AKR1D1

Genes annotated directly: confidence 4, AmyCo | confidence 5, MedlinePlus (4):
- APOC3 (apolipoprotein C3)
- IL6 (interleukin 6)
- SERPINA1 (serpin family A member 1)
- YWHAE (tyrosine 3-monooxygenase/tryptophan 5-monooxygenase activation protein epsilon)

Genes annotated directly: confidence 4, AmyCo (32):
YWHAZ, AZGP1, LTF, SDC2, A2M, DCD, FN1, MFGE8, EEF1A1, PRL, GPC1, SDC1, LAMA1, CHGB, CALCB, HSPG2, HBZ, CTSB, SEMG1, APCS, APOA2, IAPP, LACRT, LECT2, CLU,
ALB, SDC3, YWHAQ, CDSN, ODAM, CALCA, SERPINA3

Genes annotated directly: confidence 4, AmyCo; UniProtKB-KW (7):
SNCAIP, YWHAG, B2M, LYZ, MAP1B, APOC2, APOA4

Term: ICD10:root
